# sialylation

Organism: Mus musculus
Source: Gene Ontology annotations
Aspect: biological process
Evidence codes: IBA biological aspect of ancestor; IDA direct assay; IEA electronic annotation; IMP mutant phenotype; ISO sequence orthology; ISS sequence or structural similarity

The covalent attachment of sialic acid to a substrate molecule.

Genes annotated directly (9):
- St6gal1 (beta galactoside alpha 2,6 sialyltransferase 1): involved in, IBA; IEA; ISO
- St3gal2 (ST3 beta-galactoside alpha-2,3-sialyltransferase 2): involved in, IBA; IEA; ISO
- St3gal4 (ST3 beta-galactoside alpha-2,3-sialyltransferase 4): involved in, IEA; ISO
- St8sia2 (ST8 alpha-N-acetyl-neuraminide alpha-2,8-sialyltransferase 2): involved in, IMP PMID:27534376; IDA PMID:7782326; IDA PMID:7875291; IEA; 1 more
- St6gal2 (beta galactoside alpha 2,6 sialyltransferase 2): involved in, IBA
- 6430550D23Rik (RIKEN cDNA 6430550D23 gene): involved in, IBA
- St8sia3 (ST8 alpha-N-acetyl-neuraminide alpha-2,8-sialyltransferase 3): involved in, IDA PMID:31455764; IDA PMID:7782326; ISS; IEA; 1 more
- St8sia4 (ST8 alpha-N-acetyl-neuraminide alpha-2,8-sialyltransferase 4): involved in, IDA PMID:8690732; IEA; ISO
- St3gal1 (ST3 beta-galactoside alpha-2,3-sialyltransferase 1): involved in, ISS; IBA

Further genes annotated to more specific terms (2):
- Caln1 (calneuron 1)
- St6galnac2 (ST6 (alpha-N-acetyl-neuraminyl-2,3-beta-galactosyl-1,3)-N-acetylgalactosaminide alpha-2,6-sialyltransferase 2)

Identifier: GO:0097503
Parent terms: is a macromolecule modification
Child terms with annotated genes: protein sialylation (4)
